GO term: N-methyltransferase activity
Species: Homo sapiens
Database: Gene Ontology annotations
Description: Catalysis of the transfer of a methyl group to the nitrogen atom of an acceptor molecule.
Identifier: GO:0008170
Parent terms: is a methyltransferase activity
Child terms with annotated genes: rRNA (adenine-N6,N6-)-dimethyltransferase activity (4); phosphatidyl-N-methylethanolamine N-methyltransferase activity (1); mRNA 5'-cap (guanine-N7-)-methyltransferase activity (1); phenylethanolamine N-methyltransferase activity (1); phosphatidylethanolamine N-methyltransferase activity (1); nicotinamide N-methyltransferase activity (1); rRNA (adenine-N6-)-methyltransferase activity (3); arginine N-methyltransferase activity (12); lysine N-methyltransferase activity (63); glycine N-methyltransferase activity (1); protein-L-histidine N-tele-methyltransferase activity (2); protein-glutamine N-methyltransferase activity (4); histamine N-methyltransferase activity (1); rRNA (uridine-N3-)-methyltransferase activity (2); rRNA (cytosine-N4-)-methyltransferase activity (2); protein-L-histidine N-pros-methyltransferase activity (2); tRNA (guanine(10)-N2)-methyltransferase activity (1); tRNA (guanine(26)-N2)-dimethyltransferase activity (1); tRNA (guanine(6)-N2)-methyltransferase activity (1); tRNA (guanine(7)-N2)-methyltransferase activity (1); tRNA (guanine(27)-N2)-dimethyltransferase activity (1)
Aspect: molecular function
Evidence codes: IBA biological aspect of ancestor; IDA direct assay; IEA electronic annotation; IMP mutant phenotype; TAS traceable author statement

Genes annotated directly (2):
- PRMT1 (protein arginine methyltransferase 1): enables, IDA (directly negatively regulates MAP kinase kinase kinase activity) PMID:18657504; IMP PMID:19124016; TAS PMID:9029147
- INMT (indolethylamine N-methyltransferase): enables, IBA

Genes annotated directly: enables, IEA (4):
- HEMK1 (HemK methyltransferase 1, mitochondrial release factors N(5)-glutamine)
- HNMT (histamine N-methyltransferase)
- METTL5 (methyltransferase 5, N6-adenosine)
- THUMPD3 (THUMP domain 3 tRNA guanosine methyltransferase)

Further genes annotated to more specific terms (97):
ANTKMT ASH1L ATPSCKMT CAMKMT CARM1 CARNMT1 CSKMT DIMT1 DOT1L EEF1AKMT1 EEF1AKMT2 EEF1AKMT3 EEF1AKMT4 EEF2KMT EHMT1 EHMT2 ETFBKMT EZH1 EZH2 FAM86B1 FAM86B2 FBL FBLL1 FBXO11 FDXACB1
GNMT HEMK2 JARID2 KMT2A KMT2B KMT2C KMT2D KMT5A KMT5B KMT5C MECOM METTL13 METTL15 METTL15P1 METTL18 METTL21A METTL21C METTL22 METTL23 METTL25B METTL9 NDUFAF7 NNMT NSD1 NSD2
NSD3 PEMT PNMT PRDM16 PRDM2 PRDM6 PRDM7 PRDM8 PRDM9 PRMT2 PRMT3 PRMT5 PRMT6 PRMT7 PRMT8 PRMT9 RNMT SETBP1 SETD1A SETD1B SETD2 SETD3 SETD4 SETD5 SETD6
SETD7 SETD9 SETDB1 SETDB2 SETMAR SMYD1 SMYD2 SMYD3 SMYD4 SMYD5 SPOUT1 SUV39H1 SUV39H2 TFB1M TFB2M TP53BP1 TRMT1 TRMT11 TRMT1L VCPKMT WDR5 ZCCHC4
